UV induced apoptosis decreased
Caenorhabditis elegans, WormBase phenotype annotations

Programmed cell death caused by UV radiation is reduced compared to control animals. In C. elegans, this is often measured in the pachytene region of the gonad.

Identifier: WBPhenotype:0001756
Parent terms: is a cell UV response variant

Genes whose perturbation gives this phenotype (20):
- cep-1 (Transcription factor cep-1): (allele) WBPaper00029176
- vhl-1 (von Hippel-Lindau tumor suppressor homolog): (allele) WBPaper00036343
- Y76B12C.6 (TPR_REGION domain-containing protein): (RNAi) WBPaper00029176
- tiar-1 (Cytotoxic granule-associated RNA binding protein tiar-1;RRM domain-containing protein): (allele) WBPaper00044006
- xpg-1 (XPG (Xeroderma Pigmentosum group G) DNA repair gene homolog): (allele) WB:WBVar00250645
- xpb-1 (General transcription and DNA repair factor IIH helicase/translocase subunit XPB): (RNAi) WBPaper00037879
- mrt-2 (Cell cycle checkpoint protein RAD1 homolog mrt-2): (allele) WBPaper00029176
- mks-6 (C2 domain-containing protein): (allele) WBPaper00029176
- xpa-1 (XPA C-terminal domain-containing protein): (allele) WBPaper00029176
- xpc-1 (XPC (Xeroderma Pigmentosum group C) DNA repair gene homolog): (allele) WBPaper00029176; (RNAi) WBPaper00029176
- atm-1 (Serine/threonine-protein kinase ATM): (allele) WBPaper00029176
- hus-1 (Checkpoint protein): (allele) WBPaper00029176
- rad-54.L (DNA repair and recombination protein RAD54-like): (RNAi) WBPaper00037879
- chk-2 (Serine/threonine-protein kinase chk-2): (allele) WBPaper00029176
- rpoa-2 (DNA-directed RNA polymerase I subunit RPA2 homolog): (allele) WBPaper00044530
- xpd-1 (General transcription and DNA repair factor IIH helicase subunit XPD): (RNAi) WBPaper00037879
- egl-1 (Programmed cell death activator egl-1): (allele) WBPaper00029176
- ced-13 (uncharacterized protein): (allele) WBPaper00029176
- atl-1 (Serine/threonine-protein kinase ATR;non-specific serine/threonine protein kinase): (allele) WBPaper00029176
- clk-2 (Telomere length regulation protein clk-2): (allele) WBPaper00029176
